SOX8 (SRY-box transcription factor 8)
Homo sapiens, DoRothEA, low-confidence levels D and E

Confidence scale: A (highest, curated) to E (lowest, predicted from motifs or co-expression)

Confidence E, positive mode of regulation (802):
ABCA10, ABCA2, ABCC11, ABL2, ACHE, ACSM2A, ACTR3B, ACTR5, ADAM23, ADAMTS10, ADAMTS14, ADAMTS19, ADAMTS7, ADAMTS8, ADAMTSL5, ADGB, ADGRB1, ADM5, AFAP1L2, AFG3L2, AGER, AIFM2, AK8, AKAP19, AKR1D1,
ALDH1A2, ALDH8A1, AMBRA1, AMPD2, AMPD3, ANK2, ANKDD1B, ANKRD13B, ANKRD13D, ANKRD36, ANLN, ANO1, ANO3, ANO8, ANO9, APBB1IP, APBB3, APC, APLF, APP, AQP6, ARAP3, ARHGAP11A, ARHGAP11B, ARHGAP20,
ARHGAP24, ARHGDIG, ARHGEF10, ARHGEF11, ARHGEF40, ARMC2, ARSI, ART3, ARTN, ARVCF, ASF1A, ASTN2, ATF2, ATL3, ATM, ATP2A3, ATP6V0E2, ATP6V1C2, ATP9B, ATRNL1, ATXN7L1, B3GAT1, B4GALNT1, B4GALNT4, B4GALT4,
BACH1, BAZ2B, BBS9, BCAS1, BCAS3, BEGAIN, BKGD, BLZF1, BMP8B, BOD1L1, BRSK1, BTBD7, C10orf90, C17orf107, C18orf54, C1orf87, C2CD4C, C8orf44, C8orf44-SGK3, CABLES1, CACNA1C, CADM2, CADM3, CADM4, CAPN2,
CAPN3, CASP12, CASP4, CASP7, CAV1, CAV2, CAVIN1, CBARP, CBLL2, CBX1, CCDC149, CCDC160, CCDC172, CCDC40, CCDC62, CCL7, CCNI, CCP110, CD1A, CD58, CD81, CDC42EP5, CDCA7L, CDH15, CDH19,
CDH2, CDK18, CDKAL1, CDR2L, CERCAM, CERS1, CFAP77, CFD, CFH, CHADL, CHD9, CHN2, CHP2, CHRD, CHST10, CIMIP2C, CITED2, CLDN19, CLDN23, CLDND1, CLIP2, CLRN2, CMA1, CMTM3, CMTM5,
CNRIP1, CNTN2, CNTN4, CNTNAP4, CNTRL, COL16A1, COL21A1, COL28A1, COL6A1, COL9A1, COL9A2, COL9A3, CORO2B, COX20, COXFA4L2, CPAP, CPEB1, CPN1, CPSF7, CRAMP1, CRELD2, CRIP2, CRMP1, CSF3R, CST11,
CT47A1, CT47A12, CT47A2, CT47A3, CT47A6, CT47A7, CT47B1, CTNNA2, CTPS1, CTXND1, CUL1, CX3CL1, CXorf38, CYGB, CYP27A1, DACT3, DARS1, DBN1, DCC, DCDC1, DCLRE1C, DDAH2, DDX19A, DDX39A, DDX60L,
DENND1A, DENND2A, DGAT2L6, DHX9, DIABLO, DLX1, DMAC2L, DOCK9, DTNB, DUSP15, DUSP8, EEIG1, EFEMP2, EFR3B, EGR2, EGR4, EHBP1, EHBP1L1, EIF2S2, EIF4G3, ELF1, EMID1, EMILIN3, EMP3, ENO2,
ENTPD1, ENTPD2, ENY2, EPB41L2, EPHB3, ERBB3, ERF, ESRRG, ETV1, ETV4, EVA1B, EXOC3L4, EXTL1, FA2H, FAIM2, FAM120A, FAM135B, FAM219A, FAM43B, FAM81A, FASTKD4, FBXO2, FCAR, FER1L5, FEZ1,
FGFBP2, FHL1, FHL3, FIGN, FKBP10, FLRT1, FLT4, FMNL3, FNBP1, FOLH1, FOXC2, FOXD3, FRMD5, FRYL, FSCN1, FXYD1, FXYD7, GABBR1, GAK, GAL3ST1, GALNT17, GAP43, GAS7, GCFC2, GCGR,
GCNT4, GDI1, GDPD5, GFRA3, GIMAP2, GJC2, GLDN, GLI2, GLIS2, GNAT2, GNB3, GNG2, GNG7, GOT1L1, GPM6B, GPR17, GPR173, GPR37L1, GPSM1, GRIK3, GTF3C3, GUK1, GXYLT2, GZMA, H2BC5,
HBD, HEPACAM, HERC4, HES4, HIC1, HIF3A, HMGB4, HSPA12A, HTRA1, IER5L, IFFO1, IFNA13, IFNB1, IGSF11, IL18R1, IL22, IL33R, IL34, IL36RN, INAFM1, INPP4B, INPP5E, INSC, INTS13, IPO8,
IQGAP2, ITGA4, ITGB4, ITGB6, ITGB8, ITIH3, JADE2, JAKMIP2, KANK1, KANK4, KCNA2, KCNG1, KCNK12, KCNK5, KCNMA1, KCNMB4, KCNQ4, KDM1A, KDM2A, KDM8, KIAA0408, KIAA1549L, KIAA1755, KIF1A, KIF5A,
KIRREL3, KLC1, KLF5, KLHL3, KLHL35, KLHL6, KLK1, L1CAM, LAMP5, LARGE1, LARP4, LARS1, LCAT, LFNG, LGALS1, LGI4, LGMN, LGR6, LIMCH1, LIMD2, LIMS2, LINGO2, LIPC, LMAN1L, LMBR1,
LMTK1, LMX1B, LNX1, LOXL3, LPAR3, LPAR4, LRBA, LRP2BP, LRRC28, LRRC69, LRRC75B, LRRTM3, LSMEM2, LSP1, LST1, LTBP3, LTBP4, LYL1, MADD, MAG, MAGI2, MAL, MAMLD1, MAP2K5, MAP3K4,
MAP4K2, MAP4K4, MAP7D2, MAPK11, MAPK8IP1, MARVELD1, MATN2, MBIP, MCM8, ME3, MEGF10, MEGF6, MELTF, MEMO1, MEOX1, MET, METRN, MEX3A, MEX3D, MFAP2, MGAT3, MICALL2, MISO1, MITF, MMP17,
MMP20, MMP9, MON2, MPZ, MRC2, MRGPRX2, MSC, MSS51, MTMR6, MTRNR2L5, MUC21, MYCBP2, MYO1B, MYO5A, MYO9B, MYRIP, N4BP2L2, NAB2, NADK2, NAT14, NAV1, NBL1, NCKAP1L, NCMAP, NCOA1,
NCOA7, NCS1, NCSTN, NDFIP1, NES, NGFR, NIM1K, NIPAL2, NKAIN4, NLGN3, NOG, NPDC1, NPY, NPY2R, NRN1, NRXN1, NRXN2, NRXN3, NSD3, NSMF, NTM, NTRK3, NUBPL, NUDT15, NUDT7,
NUMB, NUMBL, NYAP1, OLFM2, OLIG1, OPN1MW, OR13C3, OR2A12, OR51F1, OR52E4, OR5M9, OR6C76, OR6N2, OR8D4, ORMDL1, OXCT1, P3H1, P3H3, PACS2, PADI2, PAK3, PALM, PALM2AKAP2, PAPOLG, PAQR6,
PCBP4, PCDHGA12, PCDHGA2, PCDHGB1, PCOLCE, PCSK1N, PDC, PDGFA, PDGFB, PDLIM3, PDLIM4, PDLIM7, PDZD4, PEA15, PHACTR1, PHF1, PHF19, PHF8, PHLDA3, PHLDB1, PI16, PIANP, PKP4, PLA2G4A, PLAC9,
PLCL2, PLEKHA7, PLEKHB1, PLEKHG2, PLLP, PLP1, PLPP2, PLPPR1, PLPPR2, PLXNB3, PLXND1, PMEPA1, PMP2, PMP22, PMS1, PNMA5, PNOC, POLE2, POLR2F, POM121, POU3F1, POU6F1, PPARA, PPFIA2, PPIC,
PPP1R14D, PRDM16, PRIMA1, PRKD3, PRMT2, PRMT9, PRP4K, PRPH2, PRR16, PRR27, PRR29, PRR5, PRR7, PRRT1, PRSS53, PRX, PSMD1, PSPH, PTCH2, PTGDS, PTGER1, PTP4A3, PTPN1, PTPRA, PUM3,
RAB6B, RABGAP1, RABL3, RALGAPA2, RALGAPB, RARRES2, RASGEF1C, RASSF1, RASSF8, RBBP8, RBM38, RBMXL2, RCN3, REEP2, REM1, RESP18, REV1, RFX2, RFXANK, RGS11, RGS22, RGS7, RHBDF1, RHBDL3, RHCE,
RHD, RNF112, RNF166, RNFT2, ROBO1, ROBO3, ROPN1B, RPS6, RRAGC, RTF2, RTKN, RTN4R, RUVBL1, S100B, S100P, SAP130, SCARF2, SCG5, SCGB3A1, SCGB3A2, SCML2, SCN7A, SDC2, SEC14L1, SEMA3B,
SEMA6A, SEMA7A, SERPINB9, SGCD, SH3TC2, SHANK1, SHC4, SHFL, SIGIRR, SIPA1, SLC15A3, SLC18A1, SLC22A17, SLC24A4, SLC27A6, SLC35A4, SLC35F1, SLC40A1, SLC45A1, SLC46A3, SLC4A4, SLC4A5, SLC51A, SLC5A7, SLC6A9,
SLC7A8, SLIT1, SLITRK1, SLITRK2, SLITRK5, SNAPC5, SNCA, SNORC, SORBS2, SORCS1, SPARC, SPIC, SPINDOC, SPINK2, SPIRE1, SPMIP5, SPOCK3, SPRR2A, SPRR2E, SPRY4, SPTBN4, SRGAP1, SRI, SRRM3, SSBP4,
SSH2, SSUH2, SSX2IP, SSX4B, ST6GALNAC5, STAC2, STAMBPL1, STIM2, STK32A, STMN3, STX1A, SULF1, SYNE1, SYNGR3, SYNPO2, SYT17, TAB2, TACSTD2, TAFA5, TAS2R9, TCEA2, TCF3, TECRL, TEDC1, TENM4,
TEX10, TEX9, TFDP3, TFEB, TGFB1, THAP3, THNSL2, THOC2, TINAGL1, TLL2, TM4SF1, TMC6, TMC7, TMEM121, TMEM132A, TMEM151A, TMEM52B, TMEM70, TMEM71, TMF1, TMOD1, TMOD2, TMPRSS12, TMPRSS15, TMPRSS3,
TMPRSS5, TMTC1, TNFRSF25, TNFSF12, TOP6BL, TPPP, TRABD2B, TRAF4, TREML2, TRIB3, TRIM29, TRIM3, TRIM33, TRIM38, TRIM47, TRPM1, TRPM3, TRPV1, TSC22D1, TSHZ3, TSPAN11, TSPAN4, TSPAN6, TSTD2, TTYH1,
TTYH2, TUBB2B, TVP23A, TXNRD1, UBAP2L, UBE3A, UBR4, UBR5, UGGT2, UGT8, UNC13C, USP11, USP33, VAT1L, VKORC1, VPS45, VWA1, VWA5A, VWA5B1, WDR5, WDR59, WDR82, WDR93, WHRN, WNT6,
WTIP, WWP1, XKR4, XPA, XRN1, XRRA1, YWHAZ, YY2, ZBTB38, ZBTB46, ZBTB49, ZCCHC13, ZDHHC20, ZFP69B, ZNF100, ZNF132, ZNF236, ZNF280C, ZNF34, ZNF365, ZNF43, ZNF467, ZNF536, ZNF577, ZNF620,
ZSCAN18, ZSWIM8
